Organism: Homo sapiens
Source: DisGeNET, all sources
Class: Neoplastic Process

Score 0.3 or more (18):
- TP53 (tumor protein p53)
- CTNNB1 (catenin beta 1)
- IGF2 (insulin like growth factor 2)
- BRAF (B-Raf proto-oncogene, serine/threonine kinase)
- MEN1 (menin 1)
- IGF1R (insulin like growth factor 1 receptor)
- EGFR (epidermal growth factor receptor)
- ABCB1 (ATP binding cassette subfamily B member 1)
- RRM1 (ribonucleotide reductase catalytic subunit M1)
- CDKN2A (cyclin dependent kinase inhibitor 2A)
- TOP2A (DNA topoisomerase II alpha)
- ZNRF3 (zinc and ring finger 3)
- DAXX (death domain associated protein)
- RB1 (RB transcriptional corepressor 1)
- SPARC (secreted protein acidic and cysteine rich)
- TERT (telomerase reverse transcriptase)
- BAP1 (BRCA1 associated deubiquitinase 1)
- MED12 (mediator complex subunit 12)

Score 0.1 to 0.3 (16):
PRKAR1A CDKN1C APC GNAS NRAS H19 CDKN1A CDKN1B CDKN2B CDKN2C CYP19A1 H3-3A KCNQ1 PIK3CA KCNQ1OT1 H19-ICR

Score below 0.1, mostly text-mined (247):
IGF1, ESR1, NR5A1, POMC, MC2R, MIR483, ACACA, NR0B1, EDN1, INHA, KRT5, BMS1, EGF, FOLH1, IGFBP2, MAPK1, STAR, TCF21, SLC12A7, ADM, JAG1, ATR, CYP2B6, CYP11B2, ENPEP,
EPHB2, ERCC1, ESR2, EZH2, GATA6, HSP90AA1, CXCL8, STMN1, MSH2, PRKACA, RARRES2, FSCN1, SULT2A1, CXCR4, DLK1, AIP, PTTG1, TBC1D9, CD274, PDE11A, CORO7, ARMC5, LOC110806263, SERPINA3, ACAT1,
ACTG1, ACTG2, AGT, AGTR1, AKT1, ALB, AKR1B1, ANGPT1, XIAP, AR, ATF3, ATM, ATP1A1, ATP2B3, CCND1, BCL9, BMP2, BMP5, BRCA2, CASP3, CD22, SCARB1, CDK4, CDK6, CDKN3,
CHGA, ABCC2, CP, CPA1, CRK, CRYGD, MAPK14, CYP2A6, CYP4B1, CYP11A1, CYP11B1, CYP17A1, DHCR24, E2F1, ELAVL2, ENO2, ESRRA, FGFR1, FGFR2, FH, FOXM1, FN1, MTOR, GATA3, GATA4,
GFAP, GHRHR, GHSR, GIPR, GLB1, HLA-DRB1, HOXC4, HRAS, HSD17B4, HSPA5, HTR7, IFNB1, IGF2R, IL4R, CXCL10, IRS1, KCNJ5, KRAS, LDLR, LEP, LHCGR, SMAD4, MAS1, MCM3, MDH2,
MAP3K1, MET, MT3, MUTYH, NAGLU, NGF, NOTCH1, NR4A2, PCNA, ENPP3, PGR, PLCB3, PPARG, MAP2K6, PTK7, REN, SCN7A, SCP2, SDHB, SDHD, SGK1, SLC25A1, SNAI1, SOAT1, SPP1,
SST, STAT3, STAT5A, STAT5B, STK11, SYP, TARBP2, TBX2, TFE3, TGFBR2, THBS1, TM7SF2, TNF, TWIST1, TYMS, VAV2, VIM, VIP, VSNL1, SF1, AIMP2, RASSF7, AXIN1, AXIN2, GEMIN2,
CYP4F2, AKR1C3, NCOA1, SPHK1, CACNA1H, SCAF11, NHERF2, GRAP2, ABCG2, MED27, FHL5, CHST3, PCLAF, MATR3, MELK, ZEB2, FGF19, CITED2, AHSA1, NES, UTS2, RASSF1, ACOT7, PMPCA, DICER1,
NNT, RNF19A, POLDIP2, PELP1, DKK3, CYP2S1, SH3KBP1, RMDN1, SIRT6, GDE1, NBAS, DCUN1D1, CYP2W1, RNF31, RMDN3, SYBU, DIABLO, KLHL1, ZNF410, LGR6, GAS5, NDRG4, LIN28A, PDCD1LG2, FATE1,
MRAP2, NLRP3, JDP2, RMDN2, PCSK9, NPW, ACTBL2, MALAT1, MIR139, MIR184, MIR195, MIR200B, MIR205, MIR210, POTEKP, MIR431, MIR497, POTEM, UCA1, SYCE1L, AHI1-DT, DEL11P13

Disease: Adrenocortical carcinoma
UMLS: C0206686
